Relations of Homo sapiens LCMT1 in MSigDB transcription factor motif sets, through Pathway Commons

LCMT1 has its expression controlled by ATF2; E4F1.